Organism: Rattus norvegicus
Source: Alliance of Genome Resources disease annotations
Further genes annotated only to more specific terms: 510
Evidence codes: IEA electronic annotation; IEP expression pattern; IGI genetic interaction; IMP mutant phenotype

Associated genes (40):
- Acaca (acetyl-CoA carboxylase alpha): implicated via orthology, IEA based on ACACA (Hsa)
- Acat2 (acetyl-CoA acetyltransferase 2): implicated via orthology, IEA based on ACAT2 (Hsa)
- Apoc2 (apolipoprotein C2): implicated via orthology, IEA based on APOC2 (Hsa)
- Cpt1a (carnitine palmitoyltransferase 1A): implicated via orthology, IEA based on CPT1A (Hsa)
- Cpt2 (carnitine palmitoyltransferase 2): implicated via orthology, IEA based on CPT2 (Hsa)
- Cyp2c24 (cytochrome P450, family 2, subfamily c, polypeptide 24): implicated via orthology, IEA based on CYP2C19 (Hsa)
- Cyp2c55 (cytochrome P450, family 2, subfamily c, polypeptide 55): implicated via orthology, IEA based on CYP2C19 (Hsa)
- Cyp2c6 (cytochrome P450, family 2, subfamily C, polypeptide 6): implicated via orthology, IEA based on CYP2C19 (Hsa)
- Cyp2c66 (cytochrome P450, family 2, subfamily c, polypeptide 66): implicated via orthology, IEA based on CYP2C19 (Hsa)
- Dhcr24 (24-dehydrocholesterol reductase): implicated via orthology, IEA based on DHCR24 (Hsa)
- Fads1 (fatty acid desaturase 1): implicated via orthology, IEA based on fat-3 (Cel)
- Fads2 (fatty acid desaturase 2): implicated via orthology, IEA based on fat-3 (Cel)
- Fads2b (fatty acid desaturase 2B): implicated via orthology, IEA based on fat-3 (Cel)
- Fads3 (fatty acid desaturase 3): implicated via orthology, IEA based on fat-3 (Cel)
- Fitm1 (fat storage-inducing transmembrane protein 1): implicated via orthology, IEA based on Fitm (Dme)
- Fitm2 (fat storage-inducing transmembrane protein 2): implicated via orthology, IEA based on Fitm (Dme)
- Gpd1 (glycerol-3-phosphate dehydrogenase 1): implicated via orthology, IEA based on GPD1 (Hsa)
- Hadha (hydroxyacyl-CoA dehydrogenase trifunctional multienzyme complex subunit alpha): implicated via orthology, IEA based on Mtpα (Dme)
- Hadhb (hydroxyacyl-CoA dehydrogenase trifunctional multienzyme complex subunit beta): implicated via orthology, IEA based on Mtpβ (Dme)
- Hsd17b4 (hydroxysteroid (17-beta) dehydrogenase 4): implicated via orthology, IEA based on FOX2 (Sce)
- Isl1 (ISL LIM homeobox 1): marker, IEP PMID:32277945
- Ldlr (low density lipoprotein receptor): implicated, IMP PMID:27378433; IMP (Ldlr<em1>) PMID:27378433
- Lep (leptin): marker, IEP PMID:30550969; IEP PMID:29089335 | marker via orthology, IEA based on LEP (Hsa)
- Lepr (leptin receptor): implicated, IMP PMID:26537785; IMP (Lepr<em4Lizh>) PMID:26537785
- Lpin1 (lipin 1): implicated via orthology, IEA based on PAH1 (Sce)
- Lpin2 (lipin 2): implicated via orthology, IEA based on PAH1 (Sce)
- Lpin3 (lipin 3): implicated via orthology, IEA based on PAH1 (Sce)
- Mat1a (methionine adenosyltransferase 1A): implicated via orthology, IEA based on sams-1 (Cel)
- Mat2a (methionine adenosyltransferase 2A): implicated via orthology, IEA based on sams-1 (Cel)
- Mat2al1 (methionine adenosyltransferase 2A like 1): implicated via orthology, IEA based on sams-1 (Cel)
- Mthfr (methylenetetrahydrofolate reductase): implicated via orthology, IEA based on mthf-1 (Cel)
- Mvk (mevalonate kinase): implicated via orthology, IEA based on MVK (Hsa)
- Nadk2 (NAD kinase 2, mitochondrial): implicated via orthology, IEA based on NADK2 (Hsa)
- Nadsyn1 (NAD synthetase 1): implicated via orthology, IEA based on NADSYN1 (Hsa)
- Npy5r (neuropeptide Y receptor Y5): implicated via orthology, IEA based on NPY5R (Hsa)
- Pnlip (pancreatic lipase): implicated via orthology, IEA based on PNLIP (Hsa)
- Ppara (peroxisome proliferator activated receptor alpha): implicated via orthology, IEA based on PPARA (Hsa)
- Rbp4 (retinol binding protein 4): marker via orthology, IEA based on RBP4 (Hsa)
- Slc25a20 (solute carrier family 25 member 20): implicated via orthology, IEA based on CRC1 (Sce)
- Tlr2 (toll-like receptor 2): implicated, IGI PMID:23295061

Disease: lipid metabolism disorder
An inherited metabolic disorder that involves the creation and degradation of lipids.
Identifier: DOID:3146
Synonyms: fatty acid metabolism disorder; lipid metabolism disorders; lipid metabolism, inborn error; lipid metabolism, inborn errors
Parent terms: is a disease of metabolism; is a inherited metabolic disorder
Child terms with annotated genes: Barth syndrome (4); peroxisomal acyl-CoA oxidase deficiency (1); carnitine palmitoyltransferase II deficiency (1); alpha-methylacyl-CoA racemase deficiency (1); syndromic X-linked intellectual disability type 10 (1); long chain 3-hydroxyacyl-CoA dehydrogenase deficiency (1); mitochondrial short-chain enoyl-CoA hydratase 1 deficiency (1); desmosterolosis (1); medium chain acyl-CoA dehydrogenase deficiency (1); short chain acyl-CoA dehydrogenase deficiency (1); very long chain acyl-CoA dehydrogenase deficiency (2); multiple congenital anomalies-hypotonia-seizures syndrome (4); rhizomelic chondrodysplasia punctate type 4 (1); carnitine palmitoyltransferase I deficiency (1); mitochondrial trifunctional protein deficiency (2); carnitine-acylcarnitine translocase deficiency (1); MEND syndrome (1); CK syndrome (1); Refsum disease (3); familial hyperlipidemia (143); hypolipoproteinemia (11); lipoid proteinosis (1); Smith-Lemli-Opitz syndrome (2); steroid inherited metabolic disorder (39); lipomatosis (11); xanthomatosis (2); cerebrotendinous xanthomatosis (1); lipodystrophy (31); Dyslipidemias (149); Apolipoprotein E, Deficiency or Defect of (2); Glycosylphosphatidylinositol Deficiency (10); lipid storage disease (336)
